# regulation of CD4-positive, alpha-beta T cell differentiation (GO:0043370)

Organism: Mus musculus
Source: miEAA, GO Annotations indirect mature

microRNAs (2):
- mmu-miR-421-3p
- mmu-miR-30e-5p
